Set: Double Ureter
Species: Homo sapiens
Database: Enrichr library GeDiPNet 2023
Set type: genes associated with a disease
Resource: http://gedipnet.bicnirrh.res.in/

Genes (27):
- TMEM231 (transmembrane protein 231)
- B9D2 (B9 domain containing 2)
- ZMPSTE24 (zinc metallopeptidase STE24)
- B3GLCT (beta 3-glucosyltransferase)
- B9D1 (B9 domain containing 1)
- CPT2 (carnitine palmitoyltransferase 2)
- LMNA (lamin A/C)
- VANGL1 (VANGL planar cell polarity protein 1)
- TMEM216 (transmembrane protein 216)
- FUZ (fuzzy planar cell polarity protein)
- KCTD1 (potassium channel tetramerization domain containing 1)
- CSPP1 (centrosome and spindle pole associated protein 1)
- WDPCP (WD repeat containing planar cell polarity effector)
- CEP290 (centrosomal protein 290)
- TMEM67 (transmembrane protein 67)
- AXIN1 (axin 1)
- RPGRIP1 (RPGR interacting protein 1)
- RPGRIP1L (RPGRIP1 like)
- MKS1 (MKS transition zone complex subunit 1)
- CEP55 (centrosomal protein 55)
- TMEM107 (transmembrane protein 107)
- PIGN (phosphatidylinositol glycan anchor biosynthesis class N)
- GATA6 (GATA binding protein 6)
- GPC3 (glypican 3)
- CC2D2A (coiled-coil and C2 domain containing 2A)
- TCTN2 (tectonic family member 2)
- GPC4 (glypican 4)
